coa
Homo sapiens, Harmonizome dataset GeneRIF Biological Term Annotations

Set type: biological term
Association: gene-biological term associations from literature-supported statements describing functions of genes
Measurement: association by literature curation

Genes (35):
- ACACA (acetyl-CoA carboxylase alpha)
- ACACB (acetyl-CoA carboxylase beta)
- ACAT2 (acetyl-CoA acetyltransferase 2)
- ACSL4 (acyl-CoA synthetase long chain family member 4)
- ALAS1 (5'-aminolevulinate synthase 1)
- AMACR (alpha-methylacyl-CoA racemase)
- COASY (Coenzyme A synthase)
- EDC4 (enhancer of mRNA decapping 4)
- EPAS1 (endothelial PAS domain protein 1)
- FASN (fatty acid synthase)
- GCDH (glutaryl-CoA dehydrogenase)
- HMGCL (3-hydroxy-3-methylglutaryl-CoA lyase)
- HMGCR (3-hydroxy-3-methylglutaryl-CoA reductase)
- INSIG1 (insulin induced gene 1)
- KAT2A (lysine acetyltransferase 2A)
- MAP2K6 (mitogen-activated protein kinase kinase 6)
- MCCC1 (methylcrotonyl-CoA carboxylase subunit 1)
- MCCC2 (methylcrotonyl-CoA carboxylase subunit 2)
- MCEE (methylmalonyl-CoA epimerase)
- MLYCD (malonyl-CoA decarboxylase)
- OXCT1 (3-oxoacid CoA-transferase 1)
- PANK1 (pantothenate kinase 1)
- PANK2 (pantothenate kinase 2)
- PCCA (propionyl-CoA carboxylase subunit alpha)
- PHYH (phytanoyl-CoA 2-hydroxylase)
- PIK3R1 (phosphoinositide-3-kinase regulatory subunit 1)
- PPARA (peroxisome proliferator activated receptor alpha)
- PPARD (peroxisome proliferator activated receptor delta)
- PPARG (peroxisome proliferator activated receptor gamma)
- PRKAB1 (protein kinase AMP-activated non-catalytic subunit beta 1)
- SCD (stearoyl-CoA desaturase)
- SLC25A17 (solute carrier family 25 member 17)
- SLC25A42 (solute carrier family 25 member 42)
- SREBF2 (sterol regulatory element binding transcription factor 2)
- VCP (valosin containing protein)
